skin disease
Danio rerio, Alliance of Genome Resources disease annotations

An integumentary system disease that is located in skin.

Identifier: DOID:37
Synonyms: dermatoses; dermatosis; genodermatosis; skin and subcutaneous tissue disease; skin diseases; skin disorder
Parent terms: is a sensory system disease; is a integumentary system disease; is a Skin and Connective Tissue Diseases
Child terms with annotated genes: cutaneous lupus erythematosus (21); exanthem (7); Birt-Hogg-Dube syndrome (2); tyrosinemia type II (1); multiple cutaneous and mucosal venous malformations (1); autoimmune disease of skin and connective tissue (195); epidermal nevus (5); C syndrome (1); Frank-Ter Haar syndrome (1); pigmentation disease (182); dermatomyositis (59); filariasis (5); allergic cutaneous vasculitis (2); granulomatosis with polyangiitis (11); sweat gland disease (35); keratosis (143); dermatitis (236); facial dermatosis (2); scalp dermatosis (9); lipomatosis (11); photosensitivity disease (26); breast disease (678); mastocytosis (4); nail disease (47); hair disease (179); eyelid disease (81); localized scleroderma (7); chronic ulcer of skin (17); rosacea (1); Infectious Skin Diseases (147); Acneiform Eruptions (13); Skin Abnormalities (349); Metabolic Skin Diseases (42); Eczematous Skin Diseases (130); Skin Neoplasms (149); Erythema (56); Genetic Skin Diseases (708); Papulosquamous Skin Diseases (160); sebaceous gland disease (24); vascular skin disease (203)
Further genes annotated only to more specific terms: 1664
Evidence codes: IEA electronic annotation

Associated genes (45):
- hccsa.2 (holocytochrome c synthase a, tandem duplicate 2): implicated via orthology, IEA based on HCCS (Hsa)
- fgfr2 (fibroblast growth factor receptor 2): implicated via orthology, IEA based on FGFR2 (Hsa)
- krt97 (keratin 97): implicated via orthology, IEA based on KRT13 (Hsa)
- mmp9 (matrix metallopeptidase 9): marker via orthology, IEA based on MMP9 (Hsa)
- tnfb (tumor necrosis factor b (TNF superfamily, member 2)): implicated via orthology, IEA based on TNF (Hsa) | marker via orthology, IEA based on TNF (Hsa)
- cyld (CYLD lysine 63 deubiquitinase): implicated via orthology, IEA based on CYLD (Hsa)
- krt8 (keratin 8): implicated via orthology, IEA based on KRT4 (Hsa)
- ccl38.1 (chemokine (C-C motif) ligand 38, duplicate 1): marker via orthology, IEA based on Ccl7 (Rno)
- tnfa (tumor necrosis factor a (TNF superfamily, member 2)): implicated via orthology, IEA based on TNF (Hsa) | marker via orthology, IEA based on TNF (Hsa)
- tp53 (tumor protein p53): implicated via orthology, IEA based on TP53 (Hsa)
- ngfrb (nerve growth factor receptor b): marker via orthology, IEA based on NGFR (Hsa)
- cyt1l (type I cytokeratin, enveloping layer, like): implicated via orthology, IEA based on KRT13 (Hsa)
- fermt1 (FERM domain containing kindlin 1): implicated via orthology, IEA based on FERMT1 (Hsa)
- sod2 (superoxide dismutase 2, mitochondrial): implicated via orthology, IEA based on SOD2 (Hsa)
- emid1 (EMI domain containing 1): implicated via orthology, IEA based on dpy-10 (Cel), dpy-2 (Cel), dpy-9 (Cel)
- cyt1 (type I cytokeratin, enveloping layer): implicated via orthology, IEA based on KRT13 (Hsa)
- hccsb (holocytochrome c synthase b): implicated via orthology, IEA based on HCCS (Hsa)
- krt96 (keratin 96): implicated via orthology, IEA based on KRT13 (Hsa)
- zgc:113232 (zgc:113232): implicated via orthology, IEA based on dpy-10 (Cel), dpy-2 (Cel), dpy-9 (Cel)
- fynb (FYN proto-oncogene, Src family tyrosine kinase b): implicated via orthology, IEA based on Fyn (Mmu)
- zgc:158846 (zgc:158846): implicated via orthology, IEA based on KRT4 (Hsa)
- krt5 (keratin 5): implicated via orthology, IEA based on KRT4 (Hsa)
- cav1 (caveolin 1): implicated via orthology, IEA based on CAV1 (Hsa)
- col19a1 (collagen, type XIX, alpha 1): implicated via orthology, IEA based on dpy-10 (Cel), dpy-2 (Cel), dpy-9 (Cel)
- cyld2 (cylindromatosis (turban tumor syndrome) 2): implicated via orthology, IEA based on CYLD (Hsa)
- krt92 (keratin 92): implicated via orthology, IEA based on KRT13 (Hsa)
- il10 (interleukin 10): marker via orthology, IEA based on IL10 (Hsa) | implicated via orthology, IEA based on IL10 (Hsa)
- igf1 (insulin like growth factor 1): implicated via orthology, IEA based on IGF1 (Hsa)
- mmp2 (matrix metallopeptidase 2): marker via orthology, IEA based on MMP2 (Hsa)
- krt17 (keratin 17): implicated via orthology, IEA based on KRT13 (Hsa)
- hccsa.1 (holocytochrome c synthase a): implicated via orthology, IEA based on HCCS (Hsa)
- krt91 (keratin 91): implicated via orthology, IEA based on KRT13 (Hsa)
- ngfra (nerve growth factor receptor a (TNFR superfamily, member 16)): marker via orthology, IEA based on NGFR (Hsa)
- pgm2l1 (phosphoglucomutase 2-like 1): implicated via orthology, IEA based on PGM2L1 (Hsa)
- actb1 (actin, beta 1): implicated via orthology, IEA based on ACTB (Hsa)
- ccl38.6 (chemokine (C-C motif) ligand 38, duplicate 6): marker via orthology, IEA based on Ccl7 (Rno)
- rasa1a (RAS p21 protein activator (GTPase activating protein) 1a): implicated via orthology, IEA based on RASA1 (Hsa)
- ercc2 (ERCC excision repair 2, TFIIH core complex helicase subunit): implicated via orthology, IEA based on ERCC2 (Hsa)
- fyna (FYN proto-oncogene, Src family tyrosine kinase a): implicated via orthology, IEA based on Fyn (Mmu)
- pkp1b (plakophilin 1b): implicated via orthology, IEA based on PKP1 (Hsa)
- ccl35.2 (chemokine (C-C motif) ligand 35, duplicate 2): marker via orthology, IEA based on Ccl7 (Rno)
- pomp (proteasome maturation protein): implicated via orthology, IEA based on POMP (Hsa)
- rasa1b (RAS p21 protein activator (GTPase activating protein) 1b): implicated via orthology, IEA based on RASA1 (Hsa)
- actb2 (actin, beta 2): implicated via orthology, IEA based on ACTB (Hsa)
- col28a1a (collagen, type XXVIII, alpha 1a): implicated via orthology, IEA based on dpy-10 (Cel), dpy-2 (Cel), dpy-9 (Cel)
